miR-1249-3p (seed CGCCCUU)
Homo sapiens, TargetScanHuman 8.0

Members: hsa-miR-1249-3p ACGCCCUUCCCCCCCUUCUUCA

Method: default predictions from seed matches in 3' UTRs; a lower score predicts stronger repression

Cumulative weighted context++ score -0.4 or lower (7):
- PRPF31 (pre-mRNA processing factor 31)
- PISD (phosphatidylserine decarboxylase)
- SKOR1 (SKI family transcriptional corepressor 1)
- IQSEC1 (IQ motif and Sec7 domain ArfGEF 1)
- SPOCD1 (SPOC domain containing 1)
- CRELD1 (CRELD disulfide isomerase 1)
- HOXB8 (homeobox B8)

Score from -0.4 to -0.2 (6):
ACACB EPHB2 HNRNPK IL17RE OSBP2 SERTAD4

Score weaker than -0.2, or not scored (3):
ISM2, HOXA13, MXD4
